Set: nuclear envelope breakdown variant WBPhenotype:0001580
Species: Caenorhabditis elegans
Database: WormEnrichr library RNAi Phenotypes WormBase 2018
Set type: genes associated with a phenotype

Genes (10):
npr-30, ran-2, ima-2, cdk-1, fbxa-6, lpin-1, ran-1, npp-9, ran-3, imb-1
